Gene list: cation-transporting ATPase activity (GO:0019829)
Species: Drosophila melanogaster
Database: FlyEnrichr library GO Molecular Function 2018
Set type: genes annotated to a Gene Ontology molecular function

Genes (21):
CG45063, ATPsynE, blw, ATPsynbeta, ATPsynepsilonL, SPoCk, ATPsynC, ATPsyngamma, SERCA, ATPsyndelta, ATPsynB, sun, ATPsynGL, PMCA, ATPsynG, rdgB, CG45062, ATPsynbetaL, ATPsynD, ATP7, ATPsynO
